Organism: Homo sapiens
Source: miEAA, GO Annotations indirect mature

microRNAs (169):
hsa-let-7a-2-3p, hsa-let-7b-5p, hsa-let-7e-5p, hsa-let-7g-3p, hsa-let-7g-5p, hsa-miR-100-5p, hsa-miR-106a-3p, hsa-miR-106a-5p, hsa-miR-106b-5p, hsa-miR-1179, hsa-miR-1183, hsa-miR-1200, hsa-miR-122-3p, hsa-miR-1236-3p, hsa-miR-1237-3p, hsa-miR-1247-3p, hsa-miR-1248, hsa-miR-1281, hsa-miR-129-5p, hsa-miR-1304-3p, hsa-miR-1307-3p, hsa-miR-141-5p, hsa-miR-142-3p, hsa-miR-148a-3p, hsa-miR-148b-3p,
hsa-miR-150-5p, hsa-miR-153-3p, hsa-miR-17-5p, hsa-miR-181b-5p, hsa-miR-181d-5p, hsa-miR-186-3p, hsa-miR-18a-3p, hsa-miR-191-3p, hsa-miR-1911-3p, hsa-miR-1913, hsa-miR-193a-3p, hsa-miR-193b-3p, hsa-miR-1976, hsa-miR-200a-3p, hsa-miR-205-5p, hsa-miR-20a-5p, hsa-miR-20b-5p, hsa-miR-21-5p, hsa-miR-212-5p, hsa-miR-218-5p, hsa-miR-219a-1-3p, hsa-miR-22-3p, hsa-miR-26b-5p, hsa-miR-302a-3p, hsa-miR-302b-3p,
hsa-miR-302b-5p, hsa-miR-302c-3p, hsa-miR-302d-3p, hsa-miR-302d-5p, hsa-miR-302e, hsa-miR-3152-3p, hsa-miR-3174, hsa-miR-3177-5p, hsa-miR-320a-3p, hsa-miR-324-3p, hsa-miR-328-3p, hsa-miR-34a-5p, hsa-miR-3677-5p, hsa-miR-3680-3p, hsa-miR-372-3p, hsa-miR-373-3p, hsa-miR-374c-3p, hsa-miR-4252, hsa-miR-4275, hsa-miR-4284, hsa-miR-4324, hsa-miR-4424, hsa-miR-4433b-3p, hsa-miR-4436a, hsa-miR-4460,
hsa-miR-4485-5p, hsa-miR-4509, hsa-miR-450b-5p, hsa-miR-452-3p, hsa-miR-4638-5p, hsa-miR-4645-5p, hsa-miR-4668-5p, hsa-miR-4673, hsa-miR-4682, hsa-miR-4691-5p, hsa-miR-4699-3p, hsa-miR-4707-3p, hsa-miR-4722-3p, hsa-miR-4727-3p, hsa-miR-4731-5p, hsa-miR-4733-3p, hsa-miR-4742-5p, hsa-miR-4744, hsa-miR-4757-5p, hsa-miR-4772-3p, hsa-miR-4778-3p, hsa-miR-4793-5p, hsa-miR-4798-5p, hsa-miR-5000-3p, hsa-miR-507,
hsa-miR-5089-5p, hsa-miR-512-3p, hsa-miR-5193, hsa-miR-5196-3p, hsa-miR-519d-3p, hsa-miR-520a-3p, hsa-miR-520b-3p, hsa-miR-520c-3p, hsa-miR-520d-3p, hsa-miR-520e-3p, hsa-miR-520g-3p, hsa-miR-520h, hsa-miR-526b-3p, hsa-miR-544b, hsa-miR-548a-3p, hsa-miR-548ae-3p, hsa-miR-548ah-3p, hsa-miR-548aj-3p, hsa-miR-548am-3p, hsa-miR-548aq-3p, hsa-miR-548ar-3p, hsa-miR-548av-3p, hsa-miR-548az-3p, hsa-miR-548e-3p, hsa-miR-548f-3p,
hsa-miR-548j-3p, hsa-miR-548u, hsa-miR-548x-3p, hsa-miR-557, hsa-miR-5589-5p, hsa-miR-571, hsa-miR-595, hsa-miR-6072, hsa-miR-619-5p, hsa-miR-642a-3p, hsa-miR-642b-3p, hsa-miR-648, hsa-miR-6506-5p, hsa-miR-6515-3p, hsa-miR-652-3p, hsa-miR-660-3p, hsa-miR-670-3p, hsa-miR-6727-3p, hsa-miR-6741-3p, hsa-miR-6744-3p, hsa-miR-6747-3p, hsa-miR-6749-3p, hsa-miR-6753-5p, hsa-miR-6778-3p, hsa-miR-6790-3p,
hsa-miR-6791-3p, hsa-miR-6792-3p, hsa-miR-6798-5p, hsa-miR-6807-5p, hsa-miR-6809-5p, hsa-miR-6821-3p, hsa-miR-6829-3p, hsa-miR-6868-3p, hsa-miR-6870-3p, hsa-miR-6878-3p, hsa-miR-6881-3p, hsa-miR-6890-3p, hsa-miR-6891-3p, hsa-miR-7161-5p, hsa-miR-8084, hsa-miR-877-3p, hsa-miR-891b, hsa-miR-92a-3p, hsa-miR-93-5p

microRNA set: regulation of restriction endodeoxyribonuclease activity (GO:0032072)
